Gene set: RC3H2
Species: Homo sapiens
Database: Enrichr library Enrichr Submissions TF-Gene Coocurrence
Set type: genes that most often occur with a transcription factor in gene lists submitted by users
Resource: http://amp.pharm.mssm.edu/Enrichr

Genes (299):
ABCA1, AFF4, AGO2, AHNAK, AKAP11, AKAP13, AKAP9, AKT3, ANKRD12, ANKRD17, APC, ARFGEF1, ARHGAP5, ARHGEF12, ARID2, ARID4B, ARID5B, ASH1L, ASXL2, ATF2, ATF7IP, ATM, ATP11B, ATP13A3, ATP2A2,
ATP2B1, ATRX, ATXN1, BAZ2B, BBX, BCLAF1, BDP1, BHLHE40, BIRC6, BMPR2, BPTF, BRAF, BRWD1, CAMSAP2, CAND1, CBX5, CCDC88A, CCNT2, CD2AP, CD44, CDC42BPA, CDC50A, CELF2, CEP170, CEP350,
CHD1, CHD2, CHD6, CHD9, CLOCK, CLTC, COLEC11, CPEB4, CREB1, CREBBP, CREBRF, CSDE1, CSNK1A1, CTDSP2, CYLD, DCP2, DDR2, DDX17, DDX3X, DDX5, DDX6, DICER1, DLG1, DMTF1, DMXL1,
DPP8, DST, DYNC1H1, EDEM3, EEA1, EFNA2, EGR1, EIF4A2, EIF4G2, EP300, EPRS1, ERBIN, ETNK1, FAM13B, FEM1C, FLNB, FNDC3A, FNIP1, FZD9, GLS, GOLGA4, GPI, GSK3B, HECTD1, HELZ,
HERC1, HIF1A, HIPK1, HIPK2, HIPK3, HIVEP2, HNRNPA2B1, HNRNPU, HOOK1, HOOK2, HOOK3, HSP90AA1, HSPH1, HUWE1, HYCC2, IL6ST, IREB2, ITGAV, ITPR1, JMJD1C, KAT6A, KDM7A, KIDINS220, KIF1B, KIF5B,
KLF6, KLHL24, KMT2A, KMT2C, KMT2E, LARP4, LCOR, LNPEP, LPP, LRP6, LRRC58, LUC7L3, MACF1, MAN1A2, MAP1B, MAP3K2, MATR3, MBNL1, MBNL2, MDM2, MDM4, MED13, MED13L, MEF2A, MGA,
MIB1, MINDY2, MSI2, MTF2, MYCBP2, MYO5A, MYO9A, NBEAL1, NCKAP1, NCOA2, NCOA3, NCOR1, NF1, NFAT5, NFIB, NIPBL, NKTR, NR1D2, NR2C2, NR3C1, NRIP1, NSD1, NUCKS1, NUFIP2, OGA,
OGT, OSBPL8, OTUD4, PANK3, PBRM1, PCM1, PDPK1, PDS5A, PDS5B, PDZD8, PHC3, PHF20L1, PHF3, PHIP, PICALM, PIK3C2A, PIK3CA, PIK3R1, PIKFYVE, PKN1, PKN2, POLR1G, PPP1R12A, PRNP, PRRC2C,
PSD3, PTBP3, PTEN, PTPN4, PUM1, PUM2, PURB, PXDN, QSER1, RANBP2, RASA1, RASA2, RB1CC1, RBM26, RBM39, RC3H1, REV3L, RFX7, RICTOR, RIF1, RNF38, RO60, ROCK1, ROCK2, RORA,
RPS6KA3, RSF1, RTN4, SBNO1, SCAF11, SETD2, SETX, SKIL, SLC25A36, SLC38A2, SLC4A7, SMCHD1, SMG1, SNX13, SON, SOS1, SPAG9, SPEN, SPTBN1, SRCAP, STAG2, SYNCRIP, TAOK1, TBL1XR1, TCF4,
TET2, TFRC, TGFBR1, THOC2, TMEM245, TNPO1, TNRC6A, TNRC6B, TPR, TRAF3, TRIM33, TRIO, TRIP12, TRPM7, TTC14, UBA6, UBE3A, UBN2, UBR3, UBR5, UBXN7, UGCG, UHMK1, USP34, USP9X,
UTRN, VPS13A, VPS13C, WAC, WDFY3, WDR26, WNK1, WSB1, XIAP, XPO1, XRN1, YTHDF3, YWHAZ, ZBTB20, ZBTB41, ZBTB44, ZC3H11A, ZDHHC20, ZFHX3, ZFR, ZMAT3, ZMYM2, ZNF148, ZNF292
